# LINC00399

Organism: Homo sapiens
Source: Enrichr library lncHUB lncRNA Co-Expression
Set type: genes whose expression correlates most with the named gene across public RNA-seq samples
Resource: https://amp.pharm.mssm.edu/lnchub/

Genes (100):
ADGRE2, AGAP5, AGAP9, AGO4, AOAH, ARL17A, ARL17B, ARMH1, ARRDC5, ATG16L2, ATP8B4, AZU1, BIN2, BTBD18, C16orf54, CCDC200, CD33, CEBPE, CFP, CLEC12A, CLEC12B, CLEC1B, CNTRL, CR1, CSF3R,
CTSW, DENND3, DMXL2, DOCK2, DPEP2, EBLN2, ELANE, EVI2B, FAM186B, FES, FLT3, GAPT, GFI1, GOLGA8H, GOLGA8K, HRH4, IL17RA, INPP5D, IRAK3, LINGO3, LRRC37A, LRRC37A2, LYST, MIS18BP1, MNDA,
MPO, MS4A4E, MYO1F, NCKAP1L, NFAM1, NLRP3, NPIPB8, NPIPB9, NTNG2, NUTM2G, P2RX1, P2RY8, PARVG, PEAK3, PIWIL4, PLEK, POLG2, RAB44, RASGRP2, RASGRP4, RFX8, RGS18, RIPOR2, RNASE2, RNASE3,
RPA4, RXFP2, SIRPB2, SIRPD, SLC22A15, SLC22A16, SLC26A8, SPDYE1, SPDYE16, SPDYE2, SPDYE21, SPDYE2B, SPDYE5, SPDYE6, SPDYE8, SPDYE9, SPN, SRGN, SYNE3, TAS2R41, TAS2R60, TMEM71, TSSK4, USP15, VSTM1
